Phenotype: abnormal hormone level
Species: Mus musculus
Database: Mouse Genome Informatics, Mammalian Phenotype annotations of single-gene genotypes
Description: aberrant tissue or circulating concentration of any substance, usually a peptide or steroid, that has a specific metabolic regulatory effect on the activity or behavior of cells expressing a receptor for the hormone
Identifier: MP:0003953
Parent terms: is a abnormal homeostasis
Child terms with annotated genes: abnormal adrenaline level (29); abnormal corticosterone level (95); abnormal noradrenaline level (61); abnormal pituitary hormone level (211); abnormal adiponectin level (65); abnormal serotonin level (74); abnormal circulating hormone level (915); abnormal thyroid hormone level (70); abnormal insulin-like growth factor I level (72); abnormal somatostatin level (1); abnormal erythropoietin level (10); abnormal progesterone level (48); abnormal testosterone level (83); abnormal aldosterone level (41); abnormal urine hormone level (5); increased hormone level (615); decreased hormone level (617); abnormal acetylcholine level (4); abnormal angiotensin II level (11)
Further genes annotated only to more specific terms: 1004

Genes whose perturbation gives this phenotype (33):
- Adipoq (adiponectin, C1Q and collagen domain containing): Adipoq<tm1Ish>/Adipoq<tm1Ish> PMID:23684624
- Adipor2 (adiponectin receptor 2): Adipor2<tm1Dgen>/Adipor2<tm1Dgen> PMID:17327425
- Arrdc3 (arrestin domain containing 3): Arrdc3<Gt(CSE151)Byg>/Arrdc3<Gt(CSE151)Byg> PMID:21982743
- Avp (arginine vasopressin): Avp<tm1Hari>/Avp<+> PMID:19297548
- Cd36 (CD36 molecule): Cd36<tm1Mfe>/Cd36<tm1Mfe> PMID:17440173
- Cmtm3 (CKLF-like MARVEL transmembrane domain containing 3): Cmtm3<em1Wlh>/Cmtm3<em1Wlh> PMID:37229825
- Col1a1 (collagen, type I, alpha 1): Col1a1<Aga2>/Col1a1<+> PMID:18248096
- Cpe (carboxypeptidase E): Cpe<fat>/Cpe<fat> PMID:12270926
- Crhr1 (corticotropin releasing hormone receptor 1): Crhr1<tm1Klee>/Crhr1<tm1Klee> PMID:9655498; Crhr1<tm1Wrst>/Crhr1<tm1Wrst> PMID:9620773
- Crhr2 (corticotropin releasing hormone receptor 2): Crhr2<tm1Klee>/Crhr2<tm1Klee> PMID:10742108; Crhr2<tm1Mpsp>/Crhr2<tm1Mpsp> PMID:10742107
- Gnao1 (guanine nucleotide binding protein, alpha O): Gnao1<tm3Lbi>/Gnao1<tm3Lbi> PMID:21220323
- Gnrh1 (gonadotropin releasing hormone 1): Gnrh1<tm1.1Hjn>/Gnrh1<tm1.1Hjn> PMID:21368045
- Grem2 (gremlin 2, DAN family BMP antagonist): Grem2<em1Stpg>/Grem2<em1Stpg> PMID:34333627
- Gt(ROSA)26Sor (gene trap ROSA 26, Philippe Soriano): Gt(ROSA)26Sor<tm1.1(CAG-Fto)Rdc>/Gt(ROSA)26Sor<tm1.1(CAG-Fto)Rdc> PMID:21076408; Gt(ROSA)26Sor<tm1.1(CAG-Fto)Rdc>/Gt(ROSA)26Sor<+> PMID:21076408
- H3f4 (H3.4 histone, cluster member): H3f4<em1Aha>/H3f4<em1Aha> PMID:39624989
- Hrh3 (histamine receptor H3): Hrh3<tm1Twl>/Hrh3<tm1Twl> PMID:15078574
- Hsd17b3 (hydroxysteroid (17-beta) dehydrogenase 3): Hsd17b3<tm1.2Mpo>/Hsd17b3<tm1.2Mpo> PMID:32190925
- Lep (leptin): Lep<ob>/Lep<ob> PMID:21554665; Lep<ob>/Lep<ob> PMID:6393185
- Lepr (leptin receptor): Lepr<db>/Lepr<db> PMID:378276; Lepr<db>/Lepr<+> PMID:11416008; Lepr<db-2J>/Lepr<db-2J> PMID:378276
- Lgals12 (lectin, galactose binding, soluble 12): Lgals12<tm1Ftl>/Lgals12<tm1Ftl> PMID:21969596
- Ltb4r1 (leukotriene B4 receptor 1): Ltb4r1<tm1Tksh>/Ltb4r1<tm1Tksh> PMID:16177061
- Mchr1 (melanin-concentrating hormone receptor 1): Mchr1<tm1Sqn>/Mchr1<tm1Sqn> PMID:11867747
- Mstn (myostatin): Mstn<tm1Sjl>/Mstn<tm1Sjl> PMID:26769954; Mstn<tm1Sjl>/Mstn<+> PMID:26769954
- Ncoa3 (nuclear receptor coactivator 3): Ncoa3<tm1.1Bwo>/Ncoa3<tm1.1Bwo> PMID:20534466
- Ncor2 (nuclear receptor co-repressor 2): Ncor2<Gt(RRM275)Byg>/Ncor2<+> PMID:20371609
- Nos2 (nitric oxide synthase 2, inducible): Nos2<tm1Mrl>/Nos2<tm1Mrl> PMID:16631135
- Pax6 (paired box 6): Pax6<Sey-Neu>/Pax6<Sey-Neu> PMID:9224716; Pax6<m1Lsli>/Pax6<+> PMID:19034419
- Pcsk1 (proprotein convertase subtilisin/kexin type 1): Pcsk1<tm1Dfs>/Pcsk1<tm1Dfs> PMID:17050541
- Prkaa1 (protein kinase, AMP-activated, alpha 1 catalytic subunit): Prkaa1<tm1Sbj>/Prkaa1<tm1Sbj> PMID:35459945
- Ptger1 (prostaglandin E receptor 1 (subtype EP1)): Ptger1<tm1Crjk>/Ptger1<tm1Crjk> PMID:16885154
- Rora (RAR-related orphan receptor alpha): Rora<sg>/Rora<sg> PMID:2123001
- Sertad2 (SERTA domain containing 2): Sertad2<Gt(OST98734)Lex>/Sertad2<Gt(OST98734)Lex> PMID:23291629
- Thra (thyroid hormone receptor alpha): Thra<tm1Syc>/Thra<+> PMID:24914936
